Gene list: Periepithelial fibroblast - Prostate Gland
Species: Homo sapiens
Database: Enrichr library HuBMAP ASCTplusB augmented 2022
Set type: marker genes of a cell type
Resource: https://hubmapconsortium.github.io/ccf-asct-reporter/

Genes (100):
ACTA2, GIMAP8, LCP2, CD248, LMOD1, LUM, ACTG2, CD3E, SGCA, RGN, RASL12, JAML, A2M, PODN, ARHGEF15, CSF1R, MXRA5, GPR183, CD93, CPA3, MYOCD, PDGFRA, C1QA, C1S, POSTN,
MPEG1, TCF21, FRZB, MFAP4, THY1, VSIG4, SYNPO2, MRGPRF, TMEM119, EDNRB, VCAM1, PRRX1, PAMR1, SULF1, PRELP, CPXM2, PLVAP, FILIP1L, PTPRC, CMKLR1, ITGA8, MS4A6A, MGP, MAOB, SFRP2,
ECM2, PRKCB, SELP, MASP1, PDGFRB, C7, ABCA8, SERPINF1, TPSAB1, C1QB, COL1A2, C1QC, TAGLN, GPR34, PLN, ADAM33, SPARCL1, ISLR, IRAG1, FLT1, TRPC4, PTGIS, CD53, MMP2, COL3A1,
TEK, ELN, FGL2, MYH11, DES, ANGPTL1, OGN, PIEZO2, C1QTNF7, MS4A4A, COL15A1, ITIH5, AEBP1, CPED1, CNN1, SCN7A, GYPC, LDB2, DCN, GIMAP4, OLFML1, GSTM5, TNS1, PTGDS, FOXF1
